Organism: Xenopus laevis
Source: Alliance of Genome Resources disease annotations
Evidence codes: IEA electronic annotation

Associated genes (2):
- map3k7.S (mitogen-activated protein kinase kinase kinase 7 S homeolog): implicated via orthology, IEA based on MAP3K7 (Hsa)
- map3k7.L (mitogen-activated protein kinase kinase kinase 7 L homeolog): implicated via orthology, IEA based on MAP3K7 (Hsa)

Further genes annotated to more specific terms (2):
flna.L, flna.S

Disease: frontometaphyseal dysplasia
An otopalatodigital syndrome spectrum disorder characterized by abnormal ossification and skeletal patterning of the axial and appendicular skeleton, facial dysmorphism, urogenital anomalies, and hearing loss.
Identifier: DOID:0111785
Synonyms: FMD
Parent terms: is a otopalatodigital syndrome spectrum disorder
Child terms with annotated genes: frontometaphyseal dysplasia 1 (2); frontometaphyseal dysplasia 2 (2)
